ESR1 (estrogen receptor 1) (part 2 of 6)
Homo sapiens, TFLink, small- and large-scale evidence

Targets, continued:
PRELID1, CDHR3, H3-3A, CENATAC, XXYLT1, TEX47, SHROOM2, VIPAS39, DPH1, RPL26, NKX3-1, ADH5, FAM117A, UGT2B11, C6orf58, XDH, RPS15, MOCS2, NUP210L, IGBP1, NEU4, POLE2, ANKS1A, NFKB2, DELEC1,
ERP29, GNL3L, DUS3L, SLC25A24, AGPAT1, TRIM23, IL40, CALML6, FPGT, ACSM2A, DAP, CDC34, THBS2, FMN2, CHERP, BMP8A, FAH, MOB1A, TEAD4, TANGO6, SLFN5, CCDC167, NCAN, DCAF17, ADSL,
FGL2, METTL4, ABCG4, CCDC34, FAM89A, DCST1, FAM20A, HEY1, CHORDC1, LRRC4, SELE, PIERCE2, ASB14, H2BC9, EHMT2, FBXO3, COG7, RNF212B, PHAF1, GAS2L1, EEIG1, AKAIN1, PPP1R10, CFAP45, WNT6,
OR51D1, RASA4B, NRG1, GRM4, PADI3, SCRG1, IRGQ, ERO1B, PLCXD1, TMEM151A, TUT7, FAF2, STRBP, ARL4A, FAM86C1P, SMU1, NUP43, PAAT, JCAD, BEND3, PRKAG1, LRRC27, MAGEB6B, RADX, PNMA3,
AFAP1L1, TBXT, NPR3, H2BC26, IGFL4, RNMT, KLK10, MCTP1, HRNR, CBFA2T2, SLC23A2, TMEM184B, TRBV14, MIEF2, CCL22, IFNA1, PPP5D1P, CDK2AP1, HMGB2, SEPTIN12, WDR54, ATP6V0C, PDE7B, COQ10B, H2AC25,
COQ3, MEI1, GNGT1, PLBD1, ZSWIM4, AP1S2, GJB7, FBXO41, MECR, IAPP, FAXC, SCD, HMOX1, ZNF581, C7orf57, SLC26A1, LRRTM2, PDCL2, ZNF106, ACAP3, ZDHHC7, GPHA2, SAR1A, PYY, CXCL17,
NUP88, GPC3, CEBPZOS, ALDOC, ZMYM6, AP3D1, PTPRJ, HMCN1, TRGJ1, TRAJ57, NDUFB2, MPP3, PPP1R3E, DRAM1, ANKS1B, CAVIN2, C1orf141, ALDH1A2, NRTN, MMP23B, TDRD9, GSK3A, FAIM, PARP3, C2orf81,
PRXL2B, MCMBP, IFNL1, EMC3, LRRFIP2, TEX10, GPCPD1, LY75, LIG3, PUM2, ACOT9, SUMF1, RPS11, CLASP1, LIX1, KNG1, FAM110B, HCN3, AGRN, STXBP5, AURKC, LDHD, DDX17, MTOR, GATM,
HHIP, SPDL1, SLC66A1LP, SLC16A12, DHRS12, C1QTNF9B, TRMT5, CCDC170, DIPK2A, ENAM, NCKAP1L, ISG15, CDK20, GCNT7, FGD1, SLC67A2, HOMER2, TUBGCP3, SLC66A1, WASF3, MYPOP, DAAM1, PIPOX, RHBDL1, CYYR1,
CAPRIN2, DNAJB8, RALA, COXFA4, TRIM59, NUP54, UPK2, KCNE3, SMG5, KCNT2, SMCHD1, SYT5, GMPPB, ATP8A2, SERPINA4, USH1G, QARS1, SRP72, WDR31, SGTB, ARHGAP22, SCIN, TLE6, UQCR10, AAMP,
GLOD5, BCKDHB, TRIP11, MICU2, CA13, BPNT1, SUPT7L, LCT, GPHN, TRGV11, COA4, RAB20, ASPDH, PGPEP1L, WDR93, NBDY, MARVELD1, GSTA3, NDC1, DHRS11, ESS2, OCIAD2, RET, TJP1, CLEC1B,
FBN1, PTK7, EXPH5, EZH1, CTNND1, ERAL1, B3GNT5, SPATA16, C19orf44, HTR2A, CKLF, TFPT, ZNF525, SFPQ, PTK6, CHIC1, INPP5A, SRR, LRFN4, NCBP1, BCO1, HPN, FITM2, C1orf52, ZNF177,
VWA5B1, PPP4C, FBP1, ZNF487, OR10A3, ZNF234, NSUN4, RARG, LRRC71, S100A8, SEZ6, SLCO4C1, CITED4, PIK3R3, DDX49, POU5F2, ADGRE5, KSR2, TF, CYB561, ASDURF, FGF20, CTDSP1, RFPL4AL1, NUCLEOLIN,
SECISBP2L, G3BP2, SORL1, NRK, SHOC1, XPO4, COPE, ENTPD5, BAG3, RNF113A, CCDC198, PLSCR3, UNC13B, PRKCI, HACL1, RPP21, PAPPA2, PTPN7, RAD17, ISM1, IKBIP, SLC31A2, IGLV1-36, KCNK13, ZNF311,
STS, ASB8, KNL1, NEIL2, SLC18A3, DCPH1, POU2AF1, PIN1, OOSP4A, MDH1B, SLC16A3, COPS7A, CDO1, VPS13B, SLC15A3, ANKRD20A1, CLEC3B, CFAP300, CEACAM6, B2M, MTMR11, MAFG, WDR82, PLP1, FMO1,
MANBA, TRBC2, NDUFB11, HIKESHI, AGFG2, MBIP, SDS, VAMP3, PPID, ARIH2OS, PRAF2, DNAAF9, SH2B1, SMCO4, PTGER1, SMIM30, MRPL21, GXYLT1, MKNK1, KIAA0825, HTR3D, AQP11, PLEKHH2, MED21, MAPRE3,
ZC3H6, CLPB, PRPF40B, PPIL4, MAMDC2, THAP1, MARVELD3, PACSIN3, PIGL, ST13, ENTREP3, INTU, DNAJC27, PSMG4, DEAF1, IGSF3, EML6, GARIN6, CLEC5A, ZNF266, CTSG, FREM2, RAD51D, CACNA1A, SI,
COPG1, CNPPD1, SPINK1, FASTK, TCF19, GPR149, RDH5, ABCC4, ZNF596, GAA, MARCHF5, PCSK9, SERBP1, SLC38A1, LAMTOR4, LANCL2, NFRKB, VAT1, CDC25B, CHKB-CPT1B, ATF7IP, RTP5, TRAJ27, CACNG4, DDHD2,
ARRDC4, NUP210, GNG7, IGLJ1, SNTG1, TENT5B, PCDHB6, ACSS1, CNOT10, SDK2, CBLN4, LRCH3, SCARB2, DIPK1B, XPC, PSG11, GHITM, KCTD14, CLN8, CADM4, PLEKHN1, WNK3, FHL1, XPNPEP3, DDX4,
SFXN4, ARHGEF6, DUSP21, KHNYN, TIMP4, TMEM14A, ALDH4A1, SPRY1, KIF5A, ZNF257, TYMP, A1BG, B3GNT4, ADA2, S1PR5, ERBB3, SCGB1D2, ZNF628, UTP6, FKBP1C, CCDC87, SCN3A, ZNF622, GPR20, HIVEP3,
NXPH2, IL27, SCAMP3, PTPRK, TPM4, FBXO10, SALL1, PCTP, PI15, SCGB3A1, HSPB9, CA5A, ADRA1B, ECHDC3, ZNF141, DAPL1, AGBL4, COBL, HFM1, ELFN1, PYGL, MLPH, SRP14, SLC2A2, ZNF730,
GGT5, FLRT1, RAB2B, OTUD3, OBSCN-AS1, KRTAP8-1, NUDT4B, SRSF1, ZNF580, NUP153, LIFR, ANO7, NUDT16L1, HPCAL4, TRIM46, THPO, ACTR10, MACF1, OR5M10, TRIM26, ADRM1, ACYP2, COX18, IGHV4-30-2, PGLYRP1,
UCN, FILIP1L, CYP21A2, RPL31, SLC13A2, KRT73, DEK, ASPHD1, ZDHHC9, CACHD1, FLACC1, IGF2, COL10A1, SPATA31E1, ZNF701, RPL30, LATS1, CNKSR2, SPACA1, TSEN54, CHST3, SCGB2A1, BST2, HADHB, ZNF552,
TPSD1, TMEM161B, PTBP2, IGSF10, SNURF, TOMM6, ICAM1, CTSA, KCNK10, ZNF75D, RPS6, HUS1B, A1CF, ITPR3, ADNP2, ATP5F1EP2, KLF10, DPP4, POLR2G, HYDIN, ADGB, SPRR4, IARS2, MXRA7, USP5,
UAP1, DYNC2LI1, PILRB, BBS5, MADCAM1, LAT2, CEP41, FAF1, VSTM4, SPOCK3, TGM6, DCT, FGFR1OP2, PMEPA1, ERGIC3, FAM91A1, DNAJC5B, SLAIN2, ADAMTS6, PGBD4, PTPRO, FIMP1, CDH23, TNFRSF13B, PMVK,
CTXN1, MT-ND3, ADAM19, TRAPPC2L, ZNF549, ZNF594, SCLT1, TAB2, SMAD1, FOSL1, STAC2, HYI, SLC8A2, TBATA, GRM1, NFAM1, MED16, PRRC2C, CCDC172, C20orf96, B4GALNT1, FNDC9, DRC11, OR11H4, TMEM175,
ADRB2, CD8B, SLC25A13, NME5, C7orf25, MPO, ETV3L, S100A10, INPP4A, HESX1, PRCP, SLC2A4RG, SPCS1, PALS2, LGALS9C, RPL4, TM7SF2, SRL, TIMM29, C14orf39, HTR1B, PLSCR2, ARAF, CFAP206, IFI16,
FBXO6, BRWD1, ZNF654, PDK2, FAM86B2, ZNF37A, CRX, PLAAT1, BMPR1A, ARHGAP45, TMEM100, NIPAL2, RGSL1, TRMT9B, TMEM81, SALL2, SLC15A1, LCE6A, CXCL12, TANK, RARS2, NUDT14, ITPR1, RILP, IL5,
LYPD1, MAP2K3, ZC3H13, ACSL1, HOOK3, SV2A, ASPG, RGMB, TNKS2, ACADSB, CST9, PDCD1, EPG5, ASPH, THBS3, CCNC, SENP1, GTF3C6, PTGR2, NUFIP1, DAZAP1, IL15RA, DUSP11, HPDL, C10orf143,
SNTA1, SYCN, C1orf185, GPAT3, TIGD4, GPX7, GSTO2, RPS3A, CAB39, TTC4, FCRL3, SLC7A6, GALNT14, TFPI, TIMM8A, FNTA, ALDH1L2, GEMIN5, FOXJ1, NEK1, RPRML, BCL11A, ACTL8, TCTN1, SERAC1,
NKD2, WAS, PHF6, MORC1, HCN1, FBXO22, NIPAL4, CDPF1, GSS, CDYL, ORC1, PPM1D, FSTL1, SEMA3A, MUC4, ACOT2, FOXF1, RSBN1L, LAMC3, MYC, SAA2, AHSA1, OR5M1, HNRNPK, PIM3,
ERBIN, TRABD2B, PSMB11, GAL3ST1, OLIG2, KLHDC8B, PEAR1, USP33, CPXM2, SLC39A2, RIPK4, PLEKHG7, PPP1R18, ZNF92, TCEAL9, TRBV6-7, COQ8B, TBC1D10C, FAM229B, ACAT1, POC1B, OLR1, SMIM19, HSPA9, EMC6,
ATP2C1, RPL23A, TBCCD1, GIMAP2, SLC24A2, OGN, SYNPO2, TMEM273, THTPA, SLC38A11, AGBL1, PPM1A, NDST4, KANSL3, IQSEC1, MTRNR2L8, CSF3, SLMAP, IRS2, EFS, ITGA4, S100A11, THAP7, CCDC163, BOC,
SLIRP, ZNRF1, KARS1, PAQR6, GRPEL2, ENTPD8, HADHA, RC3H1, TCTN2, PM20D2, GPATCH4, LYL1, SPACDR, TBX20, PPP4R3C, YIF1A, TMSB15A, ELFN2, MRPS26, BARD1, HRK, TK1, CPLX2, SLC40A1, CENPBD1P,
DPP3, DYNC2I1, SDCBP, DNAJC12, MANBAL, UVSSA, DNASE2B, RGCC, CALCOCO2, TBC1D24, BTLA, TMEM132E, TIAM1, TRIM31, TMT1B, COMMD9, TPM3, PUSL1, FFAR4, CFAP221, BANF1, OSTF1, NDUFB6, ULK2, COX7C,
ZNF317, HDAC1, LHX4, MRPL10, TMEM74B, PEX39, WDR37, TMEM209, CALM3, DHCR24, TRAF7, CIMAP1B, NRN1L, CCDC8, SPRYD3, HNRNPA0, FRS3, PXK, H2AC11, SLC41A2, LCORL, GPR42, ATP5PD, NKIRAS2, IRX4,
PODXL, ERMARD, GABRG3, APBA3, BCCIP, UGT2B17, SLC36A4, SNX6, ZNF660, SLC22A25, PAICS, P2RY13, BOP1, KDM6B, ZNF425, ARHGAP44, RTP1, MUC12, EDN2, SLC13A5, SPDYA, OR13H1, GTF2A1L, WFS1, RALY,
EARS2, RPS6KA3, ARFGAP1, IP6K2, TPPP, ZFP92, FEZ2, CNNM3, TNFRSF8, HIBCH, DPY19L4, RPL36, SCGN, DNAL1, ZNF844, GBF1, WEE2, UBE3C, NCKAP5L, METTL1, CYSTM1, MAX, C19orf73, PAIP2, BRD9,
ARHGAP12, ELAVL1, ZMYND8, TAS2R20, ANAPC4, LRRC52, EIF3F, TCF7L2, ALDH1B1, ELAPOR2, PDK1, MYH1, PHF23, FBXL4, TCAIM, NHLRC1, TRNT1, PPEF2, MRS2, TMEM132D, PEBP1, BRINP1, LIN7C, CDC20B, AK8,
IK, HAPLN3, METTL8, SHTN1, TM4SF19, SLC9B2, IGLV3-16, TXLNB, SYT9, ERVV-2, IDI2, HOPX, SZT2, NLRP5, CYGB, GBGT1, URB2, PLG, ZNF385B, TMEM139, CALR, SHBG, SEC14L5, CTU1, RALGPS2,
TGFB1I1, TBC1D21, DSTYK, PPP1R21, EFHC1, CRISPLD2, UTP23, MEIG1, TMEM238, LRRC8B, ATP6V0B, ZNF214, HECTD4, TTC3, BORCS8, ITGAM, DRICH1, ZFP69B, FAM111A, TMEM176A, ATP5ME, CNPY2, TEX26, MRM3, DND1,
SGCD, CALHM4, CLIC6, IRF8, SLC35A5, CCDC42, JADE1, GNA11, CAPZA1, MIER1, S100A5, PYGM, CPVL, XPOT, NKX2-2, PDC, TCP10L, CLLU1-AS1, GCK, DNTTIP2, ZNF875, IGLV1-47, H1-5, CTNNA1, MAGEC1,
NDUFB8, CLMB, HSD17B14, OR8B3, FGG, TMEM245, ECHS1, PSENEN, SLK, AKT1, TOMM34, ANKRD13A, NPTX1, SOCS2, TNK1, IP6K1, PAGE3, ZNRD2, CARD16, POU2F1, UBE2Q2, TEX11, FDPS, PUS1, SAG,
SH3GL3, SOX10, TTC38, IGHV6-1, FAM25C, PXDC1, H1-1, TASP1, KRTAP1-3, RAB2A, MED12L, MOB3C, CHFR, IFFO2, SLIT2, SLC30A6, SYDE1, COPS2, MYBPC1, PIGBOS1, KLHL23, ITSN2, RNF145, SCARB1, IL5RA,
ALDH3B1, KCNMB1, SH2D7, SPATS2, TRAJ24, GALE, PLXDC2, OR4Q3, FBXL16, PRRT1, KDM2B, RNF121, SHROOM1, MAP3K1, COX6B2, CELA3B, SAXO2, KRT80, MTMR14, SETBP1, ZNF304, CD180, TEAD1, UNC50, F7,
UBR5, TRIM5, IZUMO1, VILL, MEN1, EPAS1, ZNF695, ACOD1, SLC25A48, USHBP1, REL, EEA1, ZNF750, CDH26, TNFAIP8, NEK9, CFAP68, BBLN, GNB4, LMAN1L, MAPK13, GPLD1, HGS, R3HDM1, RHBDF1,
ERCC6L, PAX5, TRAV8-4, FAM217B, PRLR, TMEM225, CRP, HACD4, BSN, FBN3, POU3F3, C1GALT1, TSTD2, UBE2D4, SESN3, RMND5B, ZNF623, SLC25A12, TRBV11-3, RPP25, EBPL, ZNF788P, CNGA1, TMEM258, TNFSF4,
ZKSCAN3, THAP12, ARHGEF5, DNAJC10, GLUL, GRM8, FAM180A, TFAP4, MESP1, CD53, TNPO1, VCX, CIMIP2B, TMEM14EP, PSMD13, TTLL10, RHBDD3, MTERF2, LUZP2, TFEC, UBE2Z, RPUSD2, FABP1, PTP4A1, LAMA2,
EEF2, HEPN1, CASP4, NXT1, CXCL16, GRAMD2A, C19orf38, PIGU, MAT2B, KIF18A, OR2T1, JPH4, RAB41, PUS7L, ANGPTL3, ZNF160, VPS41, TRBJ1-6, DIRAS2, PPP1R26, MCAM, SOX15, CD82, GSE1, CAMKV,
GIPC2, ARMC5, SLC4A11, IL17RB, COMMD6, SEZ6L2, LRP1B, PFN1, KCNIP1, BTBD7, NRXN3, IMMP2L, PTMA, CGN, EIF4G1, PSMD3, PTCHD3, RCCD1, UBE2W, ZNF736, VSIG10L, SNRNP70, ALDH1L1, NOL12, KIR3DL2,
OR1A2, SRGAP2C, CCDC43, DHX15, SPON1, RDH16, LDLRAP1, PNKP, SCEL, SIAH3, STYXL1, NIN, HPS4, HINFP, ATP8A1, SRRM5, TMEM131L, VCL, LPCAT4, TRIM50, COL6A2, MYOT, TRBV11-1, BMS1, LCMT2,
KRT7, ZNF296, MS4A4E, ZNF585A, PRR23B, MDM2, ARL9, ZNF136, LMBR1, CD28, DNAJB4, APBB1IP, IGHD, ZNF724, SOWAHA, XRCC4, GSTZ1, SGSM1, MTG1, RNASEK-C17orf49, PLXNB2, PWWP3A, STK4, TMEM87A, TAT,
ADIPOQ, EXOSC8, ENPEP, TAOK3, INPPL1, CHST14, TP53INP1, LRR1, ZNF439, GJC1, UBQLN4, SELENBP1, NEFL, ITGA7, TRIM42, ZNG1E, USP29, ENO1, ROS1, GALNT8, GLS2, PRKCE, METTL27, SYDE2, ENOSF1,
CHD8, COA3, PDE11A, TUBAL3, LMAN2, RPL37, R3HDM4, RAN, VWC2L, SIRT4, IQCC, KGD4, NTMT1, GDPGP1, POU3F2, ANHX, KRTAP19-5, ARMC2, NEU1, PI4KA, AGPAT5, MORF4L2, ADAM22, CTBS, SPANXB1,
LELP1, CDC42BPG, IGKJ4, MAGEA11, ZNRF2, PSMC2, DAD1, SEPTIN8, ARL14EP, GINS1, TREM1, TERF1, WNT8B, PSMD11, ATP10A, COMMD10, ZNF8, CSTA, NLRP7, LRRC63, AK6, MLF1, EPB41L4A, SAP30, LRP6,
TACC2, FAM120B, ERFE, CIB4, RPL29, ZSCAN16, TRAV22, STON1, TRIB2, RXRG, OR4K5, IL1R2, ZBTB34, GJC2, MICOS10, PRSS37, PNKD, SLC35F3, MRGPRE, MCM5, GMEB1, SEMA4C, LHX5, CTRB2, ZNF664,
ZNF608, ZNF81, DACT3, SYNPR, ART1, SAFB, MED30, IHH, MMP2, WRN, GPHRA, SCGB2B2, ICAM3, CCDC122, MORC2, FOXD4L4, PRH1, PPIC, CCDC88C, CENPI, C6orf62, CEP78, CORT, ZFP14, CLPX,
ZNF32, CLEC10A, CCR7, ZNF324B, MOGAT3, DAB2, C11orf24, MS4A8, DCN, CYP26C1, VNN2, PDK3, ZNF146, ZC3H14, SOD2, PPP2R5E, WDR4, TESPA1, ZNF184, KPNB1, GALNT7, THEMIS, PPP2R1B, LIPM, DIRAS1,
SFXN2, RDH13, ARRDC3, GHRL, NIPSNAP3A, JUN, ZNF365, STEAP3, GATD3B, SLC25A53, SLC26A8, SLC3A2, CMKLR2, CLHC1, LRRIQ3, IL1A, CDH7, RCAN3, PBX3, ARHGAP40, SPATA7, UQCR11, PDLIM3, MEPCE, TBX21,
LETM1, RRM2B, SH2D4B, ACTR3B, PKD1L1, ELK3, EPC1, ARHGEF26, ALG10, CCDC47, ZNF474, S100A7, USP34, HNRNPR, ITGAV, ZNF69, SQLE, GK3, BOK, FLAD1, DGKG, ZNF610, IFT122, RWDD2B, CPE,
SPP1, PIGO, TRAF3IP3, GPR17, COL4A4, USP8, ING2, METRNL, TACSTD2, LCE3A, BMP2K, ZNF547, RPUSD4, PSMD8, ARHGAP36, WRNIP1, AGL, PCDHGC4, ISL2, TMEM105, RAP1GAP2, ZBED4, NBPF15, CHRDL2, KRT10,
PWWP2B, COPS5, GAN, SPI1, SACK1D, ENPP4, RFFL, PLIN4, PHLPP2, DRC1, CEP170B, COQ7, CCDC200, AGAP9, SMIM10L2A, STX11, ZFP30, MYMX, BRI3BP, CREB3, POP5, THUMPD3, TTC16, STX7, BHMT,
TRIB1, GTF2H4, SAXO1, ABCC12, SUGP2, CDK19, CFLAR, DEFB132, OR7A10, SLC30A7, CRB2, CCDC68, CEP89, PPP1R37, IHO1, FGF10, MATCAP1, C9orf85, RABGGTA, PAPLN, TMEM242, AQP4, TSHR, METTL21A, SUSD4,
H2AC12, FBRSL1, GCFC2, CSTPP1, SEH1L, ANKHD1, GARIN1B, FAM182B, IGHV4-28, DENND5A, ESYT3, PIP5KL1, TXLNG, CNR2, C4BPB, USP6NL, STRN3, SYNDIG1L, ADGRA2, DNAH2, DENND6B, MARCHF6, MOCS1, MGME1, CFAP70,
RGS11, LRRN1, PRR12, ZNF415, TASOR2, LYSMD3, KCNMB3, TFAM, LILRA2, CHCHD10, ARPC1A, EIF3H, PPWD1, ZNF334, RNF10, TACR1, EEPD1, MAGI2, TSPAN18, LAMA4, CDK5, SKA2, PSPN, REC114, OR2F1,
TRMT61A, GPSM1, TAS2R1, ARX, CGREF1, BAG2, BPTF, P2RY2, TBC1D2B, TMEM202, ZNF71, B3GNT8, GPRIN2, SLC25A43, CYP3A5, SERF2, ZHX1-C8orf76, MTFP1, KCNIP2, TMCO2, NR2E1, GLA, MYCN, GPR15LG, ROR2,
HTN1, AKR1C3, CHMP1B, SEC61A2, PPARD, TTC5, GALNT5, CFAP126, LRP1, CSRP1, MT1H, NOS1, CASP2, ETHE1, ANAPC13, CCDC110, HBB, JUP, CABS1, AEBP2, C8orf74, UBC, CLXN, TREML1, CYB561D2,
DHX9, OR6C65, DIO1, TENT4B, CBL, SERPINA6, DEF6, ZMYND19, DDX60, DARS1, LPIN3, CHEK1, CYB5R5, MYO1H, MAGIX, ZNF565, GALNT4, SNX32, MED13L, TFIP11, CELF5, POSTN, PPP2R3B, OR10G6, GPR55,
GDAP1L1, FASTKD4, EGFR, EP300, THOP1, SMAP2, PDCD6IP, NDST1, AGPAT4, SVEP1, KMT2D, DPM1, CHCHD2, OR4N2, SEPTIN14, CYP2U1, ZNF496, EPM2AIP1, DAXX, INAVA, TPM2, CHAD, REXO5, MSANTD2, NR2C1,
RILPL1, DISP1, WDR1, OR52E5, RNASEK, ERC1, MISP, TMEM275, TRAPPC3L, PLCL2, PSMA8, C1orf226, DOK6, WDR87, NTNG2, MYLK2, TPMT, GSPT2, SART1, TXNDC12, TRBV12-5, SF3B6, HES5, RAD51, USH1C,
NCR3LG1, MOB3A, TMEM267, TCEAL5, CCDC124, ZNF277, RFXANK, CHRND, ADAM17, GAPVD1, SLC26A3, BICDL2, TMEM130, NSG1, DNAJA1, RING1, PMPCA, TRAPPC11, IER2, URGCP-MRPS24, LEF1, LIAT1, UBE3A, VPS33A, BRAT1,
PAEP, NUMA1, PRDM7, PRRC1, HOMEZ, DNAJB9, MDC1, FAM9A, NUP133, MAP4, PPP1R3G, STPG3, CFAP53, RTL6, ZFAND1, RHOU, GTF3C1, GARS1, MYH6, SNRPC, LRRC75B, ITGA11, TAS2R50, C9orf50, FAM216B,
CAV3, IFIH1, LRRC73, USF1, CHGB, B3GALT2, COMMD8, VSTM2A, PDHX, MIP, GAPT, APRT, GAS6, HAVCR1, GMPS, MAK, EMILIN3, ARSH, TTC34, SBNO1, ZNF33B, MARS1, AKR7A2, ZNF638, CRH,
LIMCH1, OR4K14, C8orf89, PRXL2A, FARP2, TSC1, PLA2G4B, LRRC47, TAF1L, LAMP1, MRPL2, POC5, TIMM50, PEG3, RPS6KB2, ISX, CLASRP, RAB5A, RANGRF, L3MBTL2, FAM181B, UCP2, JMJD6, TNIP1, ANXA11,
USP36, PLPP7, INMT, IFI27L1, NPIPB11, SDHA, GAB1, C2CD4B, C1D, PLPP6, THRSP, PAIP2B, IGFBP1, FURIN, PPP3CA, C20orf204, MRGPRG, CCDC28B, AP4S1, PTPRR, GNA14, HARS1, KBTBD13, OR52N2, ZHX3,
ADCY4, CD48, WHAMM, IQCJ-SCHIP1, OPRK1, BATF, SLC16A2, ARMCX3, H1-6, MPHOSPH10, OR4C3, ZC3H11A, MMP14, RASSF5, TNF, CYP26A1, FUT9, ST3GAL4, H2AC4, MAP3K15, CELF6, PPP1R36, CEP295, OSR2, THRAP3,
NR2F6, MCM10, CDC25A, FBXW11, NOPCHAP1, MUC2, CHRNB3, ACLY, CHMP4A, UFM1, OR51B2, INO80B-WBP1, AP2M1, PROX1, GUCA1B, TRAJ11, PGBDF, PTGS2, NUDT13, CCN4, NAP1L1, LINC02914, PRG2, IFT70A, PLA1A,
ZRSR2, PPP1R7, TOMM5, CBLN1, CCDC62, KRT3, MT-ATP6, SHF, RAD9A, ZNF440, SMIM22, TES, OR10G4, HEXIM1, SETD7, SLC17A3, RDH14, FAR1, CR1, UEVLD, HNRNPDL, INSL5, RITA1, TMX3, EEF1G,
GCKR, LRWD1, GNPTG, CLNS1A, DGKQ, IGHV3-38, DNAJB5, SCRT2, KXD1, F3, C11orf91, ZNF891, CHMP4C, POP4, MID1, SPOP, OR5D16, CABP5, UBOX5, PRKAG3, HS3ST5, GPR45, NWD2, RUMY1, VPS13D,
TIMM23, GPR156, GMDS, NFE2L3, ZNF784, CLN6, RTTN, UBAP1L, URM1, ATP2B2, ZMYM5, PMS1, IL36RN, JMY, TMEM205, SURF6, CTCFL, CNTNAP2, CACTIN, SLC25A32, ANPEP, TGFBR2, CCR4, SLC17A2, MROH1,
SERTM2, BTBD1, NR1I3, PKN2, ANGPTL7, ARHGEF19, LYZ, RAB9B, RNF180, IFI6, RPA2, ACSBG1, MAEL, SMCO2, NR0B1, NKAIN2, SART3, ALOX12, HECTD1, THAP8, SLC11A2, CCND2, CD34, SOX14, DNAJC25-GNG10,
CCDC14, TRMO, FADD, TEP1, PGR, CALML3, METAP2, TXNL4B, C5orf15, PNLDC1, PERP, CRHR2, CCL20, PEX10, TRGV5, SRP54, KCNAB1, SLC6A7, ZAR1, ROPN1B, LPL, GATC, DOC2B, GCHFR, SLC16A8,
ZNF573, CHRM2, FCRL2, ZC3H3, TRAV41, BEND2, XBP1, SH3TC2, CC2D2B, KATNB1, KBTBD2, DYNLT5, ALLC, ZSWIM5, IFT80, ENTR1, ITGA2, FAM120A2P, STAT5A, OR1J2, NPTN, SPA17, TPTE2, USP1, SLC22A1,
CTC1, ACY3, MYO1E, ANTXRL, IMPG1, SMIM35, IL1B, CHTF8, CCDC117, LINC02693, FAM24B, NT5DC2, KRABD2, C2CD2L, CILK1, PRSS48, HACE1, IL12RB1, RAP1B, ABCB10, PRR3, LDHC, C4B, ZC3H18, TPPP2,
MAP3K9, NKAIN1, B3GALT1, PRIMA1, BSPRY, OSTN, PRPF8, RASSF3, AOPEP, CPN2, KLHL35, OLFML1, LYPD2, ATXN7L2, TNRC6C, RGN, ITGB8, CCL15, SPINDOC, ORC3, ZNF765, AQP3, UVRAG, P2RY14, KLHDC9,
DOCK8-AS1, SDF2, TMEM147, CCL27, DNAH5, C19orf33, TRAPPC2, FGF9, HTR3A, TRIM33, NT5M, METTL21C, KRTAP19-1, TAF11L14, PSMA4, RPL10, DHX30, JADE2, HOXC5, TAS2R41, ICOS, AKAP4, SERINC4, CTDSPL, ZNF484,
SOFU1, ARHGAP42, IQCE, TMEM225B, KRTAP27-1, NPFFR1, WASF2, IRF2, SSR1, SYT2, PSMC1, STXBP5L, SAGE1, FICD, RNF223, ACSBG2, COX5A, SPINT1, RHOQ, LYPD6B, E2F5, XYLT2, MRGPRX1, OBP2A, RXRB,
PLA2G4D, ZFP42, SCN3B, EXOC3L4, COL27A1, FBXL22, SERP2, CHAC2, MYL6, VPS8, GABARAP, APOBR, PSMA6, TKFC, SLC27A2, GPRASP3, PPP2R3C, PAGE2, CPNE2, ENOPH1, RUSC1, DOLK, SLURP1, ACE, KRT6C,
FABP9, PKDCC, TRAJ52, FAM199X, NRDE2, KCNG3, SPRED1, ABLIM1, DNPEP, KRT2, ST8SIA6, CHKB, PDLIM2, CNR1, TMEM168, NHERF4, R3HCC1L, CEP131, MRPS14, NELFA, CLN5, RNF220, USP27X, MIR9-1HG, INTS7,
SH3BGRL3, TMEM234, XPA, UBE2G1, CST3, TANC1, CCT5, ZNF385A, FAM171B, SRP68, AKAP8, ODF2, ADRB1, MADD, TM4SF1, ZNF101, TBC1D8B, PCGF3, PLPP3, SPATA46, ERLIN1, IMMP1L, TLR6, LPO, OR5H6,
KLK9, CLRN3, RTL3, TRAV24, TBC1D4, GUK1, CASP10, RIBC2, MRPS23, CARD17P, IL6, CALML4, SAPCD1, GSG1, PABIR2, ZFP69, CYP39A1, TNFAIP1, ZNF829, ZNF556, ANAPC11, PAPPA, HNF1B, N4BP2L2, MRPS24,
CYP2C19, CA14, MYSM1, PSG7, CACYBP, CCDC186, UBAC2, ZBED6, MBNL1, LINGO4, DAND5, TRIM32, SLC35G1, CRISPLD1, PTX3, AKAP5, ZNF785, TRBV10-3, PCDHB1, CYB5R4, SLC4A2, LSM3, WDR38, UBE2K, CPQ,
OR10J5, GVQW1, ANTXR2, MLC1, KLK11, MYH3, LCMT1, MAP3K12, PTPRCAP, PCDHA13, PLSCR5, GIMAP1, C4orf33, HNF4G, SOS2, IBTK, GADL1, KCNJ2, LINC02961, NDOR1, PRR5, ARK2N, FAM117B, TMEM218, IGHJ2,
STK10, ABCA13, B4GALT5, GRIK5, NUP107, CMTM4, GTF2I, RPLP1, CDC23, SPATC1, INSM1, PEDS1-UBE2V1, GDF5, TBC1D12, CASP14, CBFA2T3, MAS1, PHOSPHO1, RBM7, PI3, ARMC1, BLK, TBC1D16, PLCG1, SRD5A3,
FGF22, AKT2, POP1, ITGA10, IL3RA, GUCD1, OR2A25, HSPA14, POLR1H, EEF1E1, MOB4, BIRC7, TAOK1, TRO, PLEKHG4, KCNH8, RSPH6A, GCLM, DNAH11, DAZL, NAA60, SCAF4, LTK, DTL, SPOCK1,
MC3R, PRDM4, SUZ12, DEFB128, GMNC, DOK5, MFSD1, EPB41, DPM3, GDAP2, TRIM71, PYDC2, WDHD1, KBTBD12, ADGRV1, TBC1D29P, RAB10, RBM17, NCOA6, TRBV4-1, LSM14A, JMJD8, MUC20, ELL2, CCR9,
ATP6V0A2, UBXN6, NBPF19, CERKL, LASP1, HELLS, LRRC42, CLCN7, YAF2, MPDZ, ANG, ZNF418, RCHY1, GPR18, TMEM78, POM121, TRAV38-2DV8, FLT4, HS3ST1, TGM4, CDK1, ARHGAP20, H1-4, SLC71A3P, TUNAR,
CYP1A2, MYCL, PDE6A, CSGALNACT2, ECI2, SYT4, JRKL, GM2A, HAND1, ADGRG5, AGAP2, IGHV3-13, REXO1, TTC12, BST1, HAS1, ATF1, CTDSPL2, PABPC1L, LAMA1, ZNF433, GAREM1, GOLGA2, FGF12, FAM177B,
TIGAR, LYSMD2, CHRNA2, ATP13A2, VSIG8, OTOG, DERA, TMCC3, ZNF620, MRPS31, MYO3A, IGLV1-51, FGF7, MYL9, RPEL1, CUBN, FKSG59, RNF144A, CACNA2D3, DALRD3, LRRC1, TRARG1, PEX11B, TNFRSF25, TMPRSS15,
ORC4, CA5B, TMEM216, CDHR1, AK1, GPR139, CCNI2, MUC17, RDH12, PTF1A, EFR3B, TAB1, TRIM74, RPL27, GH2, MBNL3, CTXN2, MYL11, RREB1, LTB4R, EXOG, PTER, SYNE1, COX6A2, B9D2,
CCNG1, OR7C1, ATP8B4, CNGA3, CHST13, LAS1L, YIPF7, MTMR4, SLC36A1, CENPS-CORT, SLC22A12, TBC1D7, ADGRF2P, SHANK1, LEKR1, SLC39A11, MED22, SMAD6, HMCES, PPHLN1, ZNF260, SNF8, GBX2, RPS4X, SDR42E1,
KLRK1, AGFG1, ZSCAN4, TMPRSS5, RHOF, NTM, APOA1, CHM, ARHGDIA, CEP63, STRADB, HABP2, SOCS7, NUDT18, PIGY, SF3A3, CDC40, PPP4R3A, GKAP1, CCDC81, DDX39A, NLRP1, PCDHB11, PSD2, DAW1,
HSD17B8, TRAV21, SLC5A8, BDKRB1, FAM124A, NDUFA8, NTN3, RNF133, DYNC1LI2, SOAT2, TRAV8-7, PKN3, CPSF7, RFPL2, GTF3C4, HGD, TAF12, NUMBL, PRPS2, FBXO16, LRP10, LAG3, RPRD2, ADPRM, WNT11,
SLC22A15, ASXL1, RUFY1, FASLG, KDM5C, GOLGB1, ATP1A4, NAV2, AKAP9, SERPINH1, ERRFI1, EP400P1, TNFSF9, HBD, PARD6A, TFG, MARK1, GGN, MINAR2, ZEB2, SCRT1, ITM2A, PRDM13, MROH9, WFDC1,
UST, NKX2-1, RXYLT1, SNX10, BUB3, DNAJB6, WNK1, ENTREP1, EXTL3, TENM3, NMT2, ZNF845, NUP160, HS3ST3A1, TAS2R7, CASP3, POLDIP2, PIGC, MRPS21, INHBB, XAF1, PHOSPHO2, RPL17, CATSPERT, DESI2,
EGF, NR4A2, PLA2G2E, GRXCR1, NCS1, ZNF20, GTF2E1, PSMB7, IGKJ2, CDKAL1, OSCP1, HSD17B11, MAGEH1, PCDH19, PLP2, GRM7, NOL11, HS6ST1, CARD19, IL17B, C2, DNAI4, DEFB131B, OLA1, HOXC11,
NEURL2, SFMBT1, APLN, NME7, BDH1, OST4, ANKRD40, SQOR, CORO1B, DAO, TRPC5, MAP3K8, KRT222, CH25H, SLC6A17, PRKAB1, DRC12, PCNA, KIF17, GRM5, TAF2, ITGA9, CACNG5, ACAD8, NAV1,
SCMH1, FMO3, HELB, CMC2, C14orf180, RPS28, COBLL1, MAP3K19, TSGA10IP, SIRPB2, SLC6A14, ZNF230, PRAMEF20, PLAGL2, UPF2, DDAH1, TSC2, CERS2, GRIA3, PPME1, VPS52, MTF1, PRB3, TMED3, CABP4,
SNX25, ARHGEF25, TRAJ25, BCL9L, MUC19, GALNT17, CGB2, RECQL, GP9, MPG, GPRIN3, CLTA, TUBGCP4, LDAH, FCF1, JAML, GAD1, OPTN, SACS, UBQLNL, GPR4, XKR5, NDUFS6, RGS17, PSME4,
TRAV13-1, RBMX2, RNASE3, ZNF384, STX16, VPS45, SPN, ZNF502, MIMS1, TRIP10, EPN1, EGFLAM, NT5C1A, SGPP2, AK9, MPZL3, ZSCAN30, KRT77, TRBV5-1, BAAT, CTRB1, ZKSCAN4, CDYL2, ZSCAN20, RPS8,
ARHGEF3, ANXA6, FREM3, TTC7B, ZNF225, BAMBI, LRRC58, MAN1A2, ACP2, MAPK8IP1, ID4, ABCB1, PANX2, TFAP2C, C1QC, LCN10, ITM2C, CFAP36, SMG7, ARHGEF39, FCRL4, LYAR, MED25, MOBP, DNAH8,
SEPTIN9, RBCK1, FAM167A, ABITRAM, INIP, MMP26, GHR, SWI5, TWSG1, CCDC107, ALMS1, HDHD3, NAP1L5, RAPGEFL1, KAAG1, CLEC4M, APBB1, CXCR3, GSKIP, SMR3A, MRPS35, LY6K, MMP10, ERLEC1, RNF150,
HMGCL, ZNF559, UTP14A, HOXB13, CYB5R1, SHKBP1, SACK1C, GTSF1L, LATS2, LRRC74B, KIAA0408, ADGRL2, IGHV1-24, NAA30, RFC4, CHRNA4, KLHDC3, OR52A1, MYNN, SPTBN5, BUD31, KRT86, SNN, ZNF407, LTN1,
C3orf86P, PPP4R2, MBD1, DACT2, COTL1, SMYD3, OCLN, SPSB1, HNF4A, CHD5, SPO11, TSPAN13, STIM1, PET117, ADPRHL1, ZNF318, NOL7, UTS2R, PITPNM3, MT-ND6, MAP3K20, ITGA1, TBC1D9B, REXO2, PBXIP1,
RPS3, TEX29, IFT70B, VWA3A, GK5, TSLIG3B, HGSNAT, TRANK1, TRGV9, ODF2L, THAP11, ETV6, NGF, ADM2, DHDDS, OR6C74, RTN4RL1, CPAP, BLM, SLC22A6, HEATR3, SPTBN4, CERS1, RASGRP4, MED29,
GIP, MMP13, ZBTB22, RPL11, CEBPE, FRG1, PTP4A2, RPS19BP1, TSPAN6, ARL2, FAT3, QTRT1, MAP1B, GRIK2, RC3H2, IFI44L, BPNT2, TASOR, CHEK2, SRCIN1, SLC35F2, SLC35G6, CARD14, EQTN, PKIA,
NDST3, TMEM171, TM9SF3, DOCK11, MOCOS, CHUK, TREM2, ARSF, NCSTN, PTK2, KRT32, FAM8A1, ZNF107, MIER3, KIF1B, FUT7, SH3D19, NUDCD2, PIWIL3, ANKRD9, ZNF138, AP5Z1, SYN1, OR52Z1, ANKIB1,
TMIGD1, SETD9, TRIM43B, BCL2L12, KLK1, ISL1, MIR1915HG, FUT8, PFKFB1, OSR1, RDH10, MAFA, CD101, NBPF3, COX8A, GIMAP7, PRSS42P, PRDX2, CENPF, IL34, YAE1, TMEM70, ACTR2, PCDHA12, PRTFDC1,
DOHH, SLC16A14, CEACAM7, PDE4C, AP4E1, LETM2, BSCL2, DAGLB, DEFA5, P4HA1, NIM1K, CREB5, TXNDC2, TPCN2, TIE1, TADA2B, GLIPR1, SEM1, ACOT6, ADH7, GLE1, ZBTB14, CPEB2, CD2BP2, KLRC1,
CAAP1, ZNF696, RAB1B, MOV10L1, ZFAT, ARL13B, EDF1, CILP, PCGF2, RNF167, TVP23A, DYSF, CYP8B1, GPR152, HHLA1, ZNF174, HPS5, MYRIP, VEZT, NHP2, TDRD1, RPS19, IQSEC2, LMO7, ZFHX4,
NEUROD1, PER2, SACK1B, HSD17B4, TRBJ2-6, IWS1, PCDHGB6, DYNC1I2, BPI, VARS1, ZNF442, PLPP2, MED26, PAX3, THAP2, SUSD1, LRRC14B, DAP3, TARS1, NFATC2, NDUFB4, SMC1B, DYNLT2B, TPP2, FHOD3,
GPR155, FAM131C, BCL7C, HLA-DOA, UNC13A, ARMH4, STMN2, PHB1, B3GAT2, ACACA, CFAP43, ATP5F1B, MROH2B, SIPA1L1, PDPK1, TNFRSF1B, HHAT, WBP1, MS4A1, GPR37L1, PIGH, CD3D, PLEKHG2, TOGARAM2, ZNF48,
CX3CR1, OR14A2, FZD7, DMBT1, RGS18, IGF1R, SEC23IP, TRBV7-2, H1-3, SAAL1, CMTM3, KLF7, TNR, OSBPL6, CXCL5, ST6GALNAC1, TMEM129, PANK4, TTC31, COL4A6, SCGB3A2, CEBPA, TPCN1, SLC28A1, PLCXD2,
FGFBP2, RAB35, CDKN2D, NPAS4, CCDC188, KCTD8, RHOBTB3, YIPF3, TMEM164, PCGF6, RBM47, GOSR1, COQ4, ACAD11, OR51E2, AMACR, SLC31A1, TEX54, ARPC4, IGHV3-66, AP1S3, RIOX1, NDUFA1, CHST6, PRKCA,
WASF1, IDO1, C12orf76, NLK, DSTN, RRP15, ZNF707, TDRD15, ZNF772, LRTOMT, SLC43A3, SLC39A12, TNFAIP3, DDX47, MAD1L1, MRPS10, F13A1, BPIFB3, NOD1, FOXN2, FTH1, SPINT2, C6orf47, HES2, ST8SIA5,
MRTFA, ZMAT2, STEAP1B, EIF3B, NSMF, MYZAP, HFE, PI16, NECTIN4, UBXN2B, VCF2, CDK18, TOX4, ASGR2, FAAP20, LMOD1, MAPK1, NMNAT1, DLL4, ZNF626, FKSG49, ANKRD63, VTI1A, TCF25, TMEM185B
